# developmental pigmentation (GO:0048066)

Organism: Mus musculus
Source: miEAA, GO Annotations indirect mature

microRNAs (108):
mmu-miR-466e-5p, mmu-miR-882, mmu-miR-3098-3p, mmu-miR-149-5p, mmu-miR-362-3p, mmu-miR-466i-5p, mmu-miR-706, mmu-miR-183-5p, mmu-miR-666-5p, mmu-miR-541-5p, mmu-miR-128-3p, mmu-miR-329-3p, mmu-miR-1187, mmu-miR-17-5p, mmu-miR-3473a, mmu-miR-1904, mmu-miR-503-5p, mmu-miR-339-5p, mmu-miR-206-3p, mmu-miR-1946b, mmu-miR-665-3p, mmu-miR-136-5p, mmu-miR-290a-5p, mmu-miR-1970, mmu-miR-125a-3p,
mmu-miR-466k, mmu-miR-297c-5p, mmu-miR-204-5p, mmu-miR-3071-5p, mmu-miR-26a-5p, mmu-miR-741-3p, mmu-miR-335-3p, mmu-miR-377-3p, mmu-miR-3105-3p, mmu-miR-292a-5p, mmu-miR-200c-3p, mmu-miR-297a-5p, mmu-miR-200a-3p, mmu-miR-193b-3p, mmu-miR-297b-5p, mmu-miR-429-3p, mmu-miR-1a-3p, mmu-miR-324-3p, mmu-miR-10a-5p, mmu-miR-568, mmu-miR-195a-5p, mmu-miR-185-5p, mmu-miR-466p-5p, mmu-miR-192-5p, mmu-miR-141-3p,
mmu-miR-124-5p, mmu-miR-1195, mmu-miR-15a-5p, mmu-miR-29b-3p, mmu-miR-9-5p, mmu-miR-717, mmu-miR-466l-5p, mmu-miR-200b-3p, mmu-miR-342-3p, mmu-miR-466a-5p, mmu-miR-344c-3p, mmu-miR-19b-3p, mmu-let-7b-5p, mmu-miR-694, mmu-miR-449a-5p, mmu-miR-758-3p, mmu-miR-181a-5p, mmu-miR-466q, mmu-miR-34a-5p, mmu-miR-344-3p, mmu-miR-709, mmu-miR-501-3p, mmu-miR-34b-5p, mmu-miR-1188-5p, mmu-miR-878-5p,
mmu-miR-124-3p, mmu-miR-338-5p, mmu-miR-106b-5p, mmu-miR-3097-3p, mmu-miR-654-3p, mmu-miR-3089-5p, mmu-miR-210-3p, mmu-miR-1264-3p, mmu-miR-466i-3p, mmu-miR-362-5p, mmu-miR-599, mmu-miR-301b-3p, mmu-miR-340-5p, mmu-miR-449b, mmu-miR-804, mmu-miR-24-3p, mmu-miR-1199-5p, mmu-miR-34c-5p, mmu-miR-216b-5p, mmu-miR-1941-5p, mmu-miR-511-3p, mmu-miR-449c-5p, mmu-miR-190a-5p, mmu-miR-500-3p, mmu-miR-497a-5p,
mmu-miR-546, mmu-miR-16-5p, mmu-miR-222-3p, mmu-miR-466d-5p, mmu-miR-215-5p, mmu-miR-221-3p, mmu-miR-1198-5p, mmu-miR-10b-5p
